TNF alpha Signaling Pathway(Homo sapiens)
Homo sapiens, Harmonizome dataset WikiPathways Pathways 2014

Link: http://www.wikipathways.org/instance/WP231_r81070
Set type: pathway

Genes (86):
AKT1, APAF1, BAD, BAX, BCL2L1, BID, BIRC2, BIRC3, BTRC, CASP3, CASP7, CASP8, CASP9, CDC37, CFLAR, CHUK, CREBBP, CSNK2A1, CUL1, CYBA, DIABLO, FADD, FBXW11, GLUL, GRB2,
HSP90AA1, IKBKB, IKBKG, IL6, JUN, KSR1, KSR2, LOC100996792, MADD, MAP2K3, MAP2K4, MAP2K6, MAP2K7, MAP3K1, MAP3K3, MAP3K5, MAP3K7, MAP3K8, MAP4K2, MAPK1, MAPK3, MAPK8, MAPK9, NFKB1, NFKB2,
NFKBIA, NFKBIB, NFKBIE, NOX1, NSMAF, OTUD7B, PLK1, PPP2CA, PRKCZ, PSMD2, PTPRCAP, PYGL, RAC1, RAF1, REL, RFFL, RFK, RIPK1, RIPK3, SKP1, SMPD2, SOS1, TAB1, TAB2, TAB3,
TANK, TBK1, TNF, TNFAIP3, TNFRSF1A, TNFRSF1B, TRADD, TRAF1, TRAF2, TRAP1, TXN
